Compounds and their targets, Probes & Drugs
Organism: Homo sapiens

eldecalcitol: VDR (agonist; biochemical pActivity 8.0; drug target)
elocalcitol: VDR (agonist; biochemical pActivity 8.21)
MAXACALCITOL: VDR (agonist; biochemical pActivity 8.21; cellular pActivity 7.39)
TACALCITOL: VDR (agonist; biochemical pActivity 8.5; cellular pActivity 8.15)
INECALCITOL: VDR (agonist; biochemical pActivity 9.28; drug target)
DOXERCALCIFEROL: VDR (agonist; cellular pActivity 6.02; drug target)
BECOCALCIDIOL: VDR (agonist; drug target)
PARICALCITOL: VDR (agonist; drug target)
RO-23-7553: VDR (agonist; drug target)
PEFCALCITOL: VDR (agonist; drug target)
elocalcitol: VDR (agonist; drug target)
ZK159222: VDR (antagonist; biochemical pActivity 7.5)
Lithocholic acid 3-sulfate disodium: VDR (biochemical pActivity 4.63); ABCC4 (cellular pActivity 5.0)
PD216842: VDR (biochemical pActivity 4.85)
PS121912: VDR (biochemical pActivity 4.91; cellular pActivity 5.66)
PD228330: VDR (biochemical pActivity 5.41; cellular pActivity 5.26)
PD231602: VDR (biochemical pActivity 5.48; cellular pActivity 5.22)
PD134474: VDR (biochemical pActivity 7.05; cellular pActivity 6.01); RXRA (cellular pActivity 8.19)
KSP-BCS-1-alpha-CHF2-1624F2-2: VDR (biochemical pActivity 7.3)
PD081520: VDR (biochemical pActivity 7.4)
PD186260: VDR (biochemical pActivity 7.71)
CALCITRIOL: VDR (biochemical pActivity 7.97)
Calcipotriol Impurity C: VDR (biochemical pActivity 8.73)
ZK168281: VDR (biochemical pActivity 9.46)
PD218643: VDR (cellular pActivity 5.5)
TEI-9647: VDR (cellular pActivity 8.2)
TEI-9648: VDR (cellular pActivity 8.22)
CD4420: VDR (cellular pActivity 8.3)
CD4528: VDR (cellular pActivity 8.66)
PD136548: VDR (covalent; biochemical pActivity 4.23; cellular pActivity 4.88)
PD136552: VDR (covalent; biochemical pActivity 4.36; cellular pActivity 4.84)
PD136553: VDR (covalent; biochemical pActivity 4.51; cellular pActivity 4.92)
PD136562: VDR (covalent; biochemical pActivity 4.52)
PD136555: VDR (covalent; biochemical pActivity 4.52; cellular pActivity 4.96)
PD136549: VDR (covalent; biochemical pActivity 4.53; cellular pActivity 4.82)
PD136547: VDR (covalent; biochemical pActivity 4.53; cellular pActivity 5.07)
PD136559: VDR (covalent; biochemical pActivity 4.54)
PD136551: VDR (covalent; biochemical pActivity 4.55; cellular pActivity 4.91)
PD136546: VDR (covalent; biochemical pActivity 4.55; cellular pActivity 5.38)
WAY-322596: VDR (covalent; biochemical pActivity 4.56)
